Organism: Homo sapiens
Source: Probes & Drugs

Targets (4):
- GLO1 (glyoxalase I): biochemical pActivity 5.28
- RAB9A (RAB9A, member RAS oncogene family): biochemical pActivity 5.25
- M1AAP: biochemical pActivity 4.09
- KDM4E (lysine demethylase 4E): biochemical pActivity 4.6

Compound: WAY-645659
